blood vessel development
Homo sapiens, Harmonizome dataset GO Biological Process Annotations 2015

The process whose specific outcome is the progression of a blood vessel over time, from its formation to the mature structure. The blood vessel is the vasculature carrying blood. (Gene Ontology, GO_0001568)

Link: http://amigo.geneontology.org/amigo/term/GO:0001568
Set type: biological process

Genes (84):
ACVR2B ACVRL1 AGT AHR AKT1 ALDH1A2 ANGPT1 ANGPT2 AQP1 ARID1A ATP7A BMPR2 CCN1 CDX2 CDX4 CHM COL1A1 COL1A2 COL5A1 CRKL DHCR7 DLX3 EGFL7 ESX1 FBXW8
FLVCR1 FOSL1 FOXF1 FOXO1 FOXS1 FZD5 GATAD2A GJA4 GLI3 GPC3 HES1 HEY1 HEY2 HOXA1 HS6ST1 ITGB8 JUNB LOX LOXL1 LUZP1 MAP2K1 MAP3K3 MAPK1 MEF2C MIB1
NCOA6 NFE2 NKX3-1 NOTCH2 NR2F2 NSDHL OSR1 OVOL2 PAX6 PKD1 PKD2 PLCD1 PLCD3 PLG PLPP3 PROP1 PSEN1 RAPGEF1 RAPGEF2 RBM15 RBPJ SHH SOCS3 SPHK1 SPHK2
SPINT1 STRA6 TBX1 TBX3 TCF7L2 TGFBR2 TGFBR3 VEGFB WNT2
